microRNA: gga-miR-7460-3p
Species: Gallus gallus
Database: miRDB v6.0
Method: targets predicted by MirTarget, scored from 50 to 100; a score above 80 is most likely real

Predicted targets, score 80 to 90 (29):
- AAK1 (AP2 associated kinase 1)
- ANXA8L1 (annexin A8-like 1)
- CAPN9 (calpain 9)
- CBX3 (chromobox 3)
- CLOCK (clock circadian regulator)
- CNTNAP4 (contactin associated protein 4)
- DCLRE1B (DNA cross-link repair 1B)
- GOLM1 (golgi membrane protein 1)
- GPRC6A (G protein-coupled receptor class C group 6 member A)
- HIC2 (hypermethylated in cancer 2)
- HMGXB3 (HMG-box containing 3)
- HTR1B (5-hydroxytryptamine receptor 1B)
- IDS (iduronate 2-sulfatase)
- IRAG1 (inositol 1,4,5-triphosphate receptor associated 1)
- LOC771422 (transmembrane protein 151B-like)
- LPIN2 (lipin 2)
- MAP7 (microtubule associated protein 7)
- MIER3 (MIER family member 3)
- PARD6G (par-6 family cell polarity regulator gamma)
- PGBD5 (piggyBac transposable element derived 5)
- RAB43 (RAB43, member RAS oncogene family)
- RWDD3 (RWD domain containing 3)
- SGCG (sarcoglycan gamma)
- SIM2 (SIM bHLH transcription factor 2)
- SMOC1 (SPARC related modular calcium binding 1)
- TASOR (transcription activation suppressor)
- UBE2D3 (ubiquitin conjugating enzyme E2 D3)
- VCP (valosin containing protein)
- ZBTB10 (zinc finger and BTB domain containing 10)

Predicted targets, score 90 to 100 (6):
HDAC9 BCOR PLPP5 TMEM26 MON2 GARNL3

Transcript models since retired from RefSeq, score 80 or more (33):
NM_001031236, NM_204666, XM_003642212, XM_004934543, XM_004941368, XM_004941372, XM_004941374, XM_004949222, XM_015277581, XM_015281423, XM_015281424, XM_015281426, XM_015281427, XM_015282413, XM_015283692, XM_015286439, XM_015286440, XM_015286443, XM_015286444, XM_015286447, XM_015286448, XM_015286449, XM_015286451, XM_015286452, XM_015286453,
XM_015286454, XM_015286456, XM_015286457, XM_015290241, XM_015291195, XM_015297336, XM_015297337, XM_414763
